microRNA set: PACS2
Species: Homo sapiens
Database: miEAA, NPInter mature

microRNAs (9):
hsa-miR-1197, hsa-miR-195-3p, hsa-miR-212-5p, hsa-miR-29a-5p, hsa-miR-29b-2-5p, hsa-miR-328-3p, hsa-miR-339-5p, hsa-miR-760, hsa-miR-874-3p
